Organism: Mus musculus
Source: Enrichr library MGI Mammalian Phenotype 2017
Set type: genes associated with a phenotype

Genes (190):
Abl1, Acsl3, Adgrb1, Aff1, Akap13, Akap9, Arhgdib, Arhgef1, Arid3a, Arid4a, Arsg, Asxl1, Atp11c, B3gnt5, Bach2, Bcl10, Bcl2, Bcl3, Blnk, Bmal1, Btk, C9ORF142, Ccr6, Cd19, Cd22,
Cd40, Cd5, Cd72, Cd74, Cd79a, Cd79b, Cdh17, Cds2, Chrnb2, Chst1, Clec10a, Col10a1, Coro1a, Crebbp, Crlf2, Csf1, Cux1, Cxcr4, Dck, Ddhd1, Cr2, Dkc1, Dnajc11, Dock10, Dock2,
Dsg3, Duoxa2, Ebf1, Elmod1, Ep300, Eps15, Esr1, Ets1, F3, Fasl, Fas, Fes, Fli1, Flt3, Flt3l, Fos, Fubp1, Fus, Fzd9, Galnt1, Gcnt2, Gfi1, Cycs, H2ax, Hax1,
Hcls1, Hells, Hprt1, Igh-J, Ighm, Igk-J, Igll1, Ikbkg, Ikzf1, Ikzf3, Il10rb, Il2rb, Il7, Il7r, Inpp5d, Irf5, Irf8, Itga4, Itgal, Itgb7, Jak1, Jak3, Kat6a, Kdelr1, Kit,
Kl, Klhl6, Kmt2a, Kmt2e, Lbr, Lig4, Lrmda, Lyl1, Lyn, Madcam1, Map3k14, Mecom, Mefv, Mfap2, Mpzl2, Mras, Msi2, Mtor, Myb, Mybl1, Mysm1, Nedd4, Nfkb2, Nfkbia, Nfkbib,
Nkx2-3, Npy1r, Nr3c1, Nup98, Pax5, Pgm3, Pik3cd, Plcd1, Polr3f, Pou1f1, Pou2af1, Pou2f2, Prkcb, Prkch, Prkcz, Prkdc, Ptpn2, Ptpn6, Ptprc, Rac2, Rad50, Rag1, Rag2, Rasa3, Rasgrp1,
Rasgrp3, Rassf2, Relb, Rgs13, Rnf8, Rras, Rras2, Runx2, S1pr1, Scmh1, Sfn, Sgpl1, Sh2b3, Sharpin, Shcbp1, Slc33a1, Smarcal1, Socs1, Spi1, Spns2, Sppl2a, Stk4, Syk, Tcf3, Tcirg1,
Tle4, Tlr4, Tnfrsf11a, Tnfrsf13c, Tnfsf13b, Trib2, Tshr, Uevld, Vav2, Was, Wdr37, Xrcc6, Zbtb1, Zbtb7a, Zfp335

Gene list: MP:0005017 decreased B cell number
